Renal dysplasia, bilateral
Homo sapiens, Orphanet rare diseases and associated genes

A form of renal dysplasia (RD), a renal tract malformation, characterized by abnormal or incomplete development of both kidneys. Bilateral RD can be segmental, and of variable severity, with renal aplasia corresponding to extreme RD. Patients may be asymptomatic if the residual kidney function is sufficient. In cases of severe bilateral RD, the risk of renal failure in childhood is high.

Identifier: ORPHA:93173
Parent terms: is a Renal dysplasia

Associated genes (1):
- HNF1B (HNF1 homeobox B): disease-causing germline mutation(s), PMID:28566479
